# congenital myopathy 22A

Organism: Homo sapiens
Source: Rat Genome Database disease ontology annotations
Evidence codes: IAGP association of genotype and phenotype

A congenital myopathy that is characterized by onset of muscle weakness in utero or soon after birth and that has material basis in homozygous or compound heterozygous mutation in the SCN4A gene on chromosome 17q23. Biallelic mutation in the SCN4A gene also causes severe fetal congenital myopathy 22B.

Genes annotated directly (1):
- SCN4A (sodium voltage-gated channel alpha subunit 4): IAGP from ClinVar; IAGP from OMIM; IAGP from ClinVar PMID:10944223; 11 more

Identifier: DOID:0081354
Synonyms: classic congenital myopathy 22A; CMYO22A; CMYP22A
Parent terms: is a autosomal recessive disease; is a congenital myopathy
